Leishmaniasis
Homo sapiens, Harmonizome dataset DisGeNET Gene-Disease Associations

Leishmaniasis is a disease caused by protozoan parasites that belong to the genus Leishmania and is transmitted by the bite of certain species of sand fly (subfamily Phlebotominae). (Experimental Factor Ontology, EFO_0005044)

Link: https://www.disgenet.org/browser/0/1/0/C0023281
Set type: disease
Association: gene-disease associations curated from genetic association studies
Measurement: genetic association by data aggregation from genome-wide association and other genetic association studies

Genes (357):
AADAC, ABCA3, ACSS2, ACTB, ADA, AGMO, AHCY, AHR, AIM2, AKT1, ALB, ALDH1A1, ALDH1A2, ANXA1, APEX1, APOA1, APRT, AQP1, ARG1, ARHGEF2, ARMH1, ASPG, ATF4, ATM, ATP2A3,
ATP2B4, ATR, BAX, BCL2, BCS1L, BID, BRCA1, CAPN1, CASP3, CBS, CCL11, CCL2, CCL3, CCL8, CCR2, CCR5, CCR7, CD14, CD160, CD163, CD1A, CD200, CD244, CD274, CD28,
CD34, CD40, CD40LG, CD44, CD58, CD69, CD86, CDCA5, CDK12, CDK5R1, CEACAM8, CLEC4D, CLEC7A, COL1A1, CPB1, CPQ, CRP, CSF2, CST3, CTLA4, CTSB, CTSL, CXCL10, CXCL11, CXCL13,
CXCL16, CXCL3, CXCL5, CXCL8, CXCL9, CXCR1, CXCR2, CYP51A1, DCLK3, DCTN6, DDT, DDX56, DHFR, DICER1, DLL1, DNAH8, DPAGT1, DPP4, DSPP, DUSP4, EBNA1BP2, EEF1B2, EEF2, EGF, EGFR,
EIF2AK2, EIF2B1, EIF2B2, EIF2B4, EIF2S2, ELF2, EZR, F12, F2R, F5, FAM120B, FAM20C, FAS, FASLG, FBLIM1, FBXW4, FBXW7, FCGR1A, FCGR2A, FCN2, FDPS, FECH, FH, FLI1, FOXO1,
FOXP3, FPR2, G6PD, GABARAPL1, GABARAPL2, GABPA, GAPDH, GCHFR, GCK, GOPC, GTF3C1, GZMB, H1-0, H6PD, HAMP, HIF1A, HLA-C, HLA-DQA1, HLA-DRB1, HLA-G, HM13, HMOX1, HPGD, HSP90AA1, HSPA14,
HSPA1A, HSPA1B, HSPA2, HSPA4, HSPB3, HSPD1, IER3, IFI27, IFNA1, IFNA13, IFNB1, IFNG, IFNGR1, IGF1, IL10, IL10RA, IL11, IL12A, IL12RB1, IL13, IL15, IL17A, IL18, IL1A, IL1B,
IL1RN, IL2, IL23A, IL2RA, IL2RB, IL32, IL33, IL4, IL4R, IL5, IL6, IL9, INPP5D, IRF1, IRF5, ISG20, ITGA4, ITGAL, ITGB2, JAK2, JAK3, KLK3, LAMP1, LAMP3, LANCL1,
LCK, LECT2, LEP, LGALS1, LMLN, LOC101929726, LOC102724560, LOC105375355, LPL, LRBA, LSAMP, LTA, MAP3K10, MAPK1, MAPK10, MAPK3, MAPK4, MATK, MBL2, MCL1, MFAP1, MIF, MLST8, MMP2, MMP9,
MNAT1, MON2, MPG, MPL, MPST, MRC1, MSMB, MST1, MSTO1, MT-CO2, MT-CYB, MTOR, MYD88, NCAM1, NELFCD, NFE2L2, NLRP10, NLRP3, NOD2, NOS2, NOTCH3, NOX1, NPEPPS, NR0B2, NR1I2,
NRAS, NT5C2, NUP93, ODC1, P2RX7, P4HB, PABPC1, PADI1, PAEP, PDCD1LG2, PDIA2, PDXP, PGD, PHB1, PHGDH, PIGZ, PIK3CA, PIK3CB, PIK3CD, PIK3CG, PKD2L1, PLAG1, PLP1, PNOC, PNP,
POLR1A, POP1, POPDC3, PPARA, PRDM1, PRDX2, PRDX5, PRKAA1, PRKAA2, PRKAB1, PRKCA, PRKCB, PROS1, PRRT2, PSAT1, PSG5, PSMB6, PSMD7, PSMD9, PTHLH, PTPN1, PTPN2, PTPN6, RAB6A, RABEPK,
RBM45, RCE1, RNASE2, RPA1, RPS6, RPSA, SGSM3, SGTA, SIRT1, SLAMF1, SLC11A1, SLC17A5, SLC1A5, SLC1A7, SLC52A2, SLC5A1, SLC6A3, SLC7A6, SMARCB1, SMPD2, SMUG1, SNAP25, SOAT1, SOCS1, SPAG1,
SPHK1, SPP1, STAT1, STAT3, TARS1, TARS2, TARS3, TBP, TGFB1, TGFBI, TICAM2, TLR2, TLR3, TLR4, TLR9, TMED7, TMED7-TICAM2, TMPRSS13, TNF, TNFRSF18, TNFSF13B, TNFSF4, TOLLIP, TP53, TP63,
TREM1, UNC13D, UNG, VDR, YY1, ZNF469, ZNRD2
